anaphase
Drosophila melanogaster, FlyBase phenotype annotations (phenotypic class, or the anatomical structure affected)

Genes whose perturbation gives this phenotype (16):
- tefu (telomere fusion): tefu<unspecified> PMID:15256487
- CycB3 (Cyclin B3): CycB3<Δ> PMID:11369230
- RfC4 (Replication factor C subunit 4): RfC4<Scim> PMID:11290718
- CycB (Cyclin B): CycB<+t10> (maternal effect) PMID:14681192; CycB<S.hs> PMID:11369230; CycB<unspecified> (maternal effect) PMID:14681192
- flw (flapwing): flw<G0172> PMID:17306545
- Cap-G (Chromosome associated protein G): Cap-G<K2> PMID:15514062; Cap-G<K1> PMID:15514062
- fbl (fumble): fbl<3> PMID:11238410
- CycA (Cyclin A): CycA<S.hs> PMID:11369230
- Psc (Posterior sex combs): Psc<1> (embryonic stage) PMID:16388795; Psc<15> (embryonic stage) PMID:16388795
- RasGAP1 (Ras GTPase activating protein 1): RasGAP1<Scim-b> PMID:11290718
- asl (asterless): asl<2> PMID:11245579
- ph-p (polyhomeotic proximal): ph-p<409> (embryonic stage) PMID:16388795; ph-p<504> (embryonic stage) PMID:16388795
- Zwilch (zwilch): Zwilch<1229> PMID:12686595
- Pc (Polycomb): Pc<15> (embryonic stage) PMID:16388795; Pc<4> (embryonic stage) PMID:16388795
- Mps1 (Monopolar spindle 1): Mps1<PL00781> (germ-line clone) PMID:15556864
- Asx (Additional sex combs): Asx<3> (embryonic stage) PMID:16388795
